Phenotype: extended life span (part 1 of 2)
Species: Caenorhabditis elegans
Database: WormBase phenotype annotations
Description: The duration of viability in the adult phase of the life-cycle surpasses that of control animals.
Identifier: WBPhenotype:0000061
Parent terms: is a life span phenotype

Genes whose perturbation gives this phenotype (761):
- aak-2: (RNAi) WBPaper00024886; (RNAi) WBPaper00037741; (RNAi) WBPaper00058996
- aap-1: (allele) WBPaper00005729; (allele) WBPaper00060588
- aass-1: (RNAi) WBPaper00030830
- aat-8: (RNAi) WBPaper00030830
- abce-1: (RNAi) WBPaper00041716
- abtm-1: (RNAi) WBPaper00038292
- acdh-1: (allele) WBPaper00059839
- acn-1: (RNAi) WBPaper00049277
- aco-2: (RNAi) WBPaper00026643; (RNAi) WBPaper00040446
- acs-4: (RNAi) WBPaper00040446
- acs-5: (RNAi) WBPaper00030830
- ada-2 (SANT domain-containing protein): (RNAi) WBPaper00041716
- adr-2 (Double-stranded RNA-specific adenosine deaminase adr-2): (allele) WBPaper00056617
- aex-3: (allele) WBPaper00024698
- aex-5: (RNAi) WBPaper00056338
- age-1: (allele) WBPaper00002149; (allele) WBPaper00002514; (allele) WBPaper00032232; 5 more
- age-2: (allele) WBPaper00003496
- ahr-1: (allele) WBPaper00060797
- aipr-1 (AIP/AIPL N-terminal FKBP-type PPIase domain-containing protein): (RNAi) WBPaper00041716
- akap-1: (RNAi) WBPaper00029254
- akt-1: (allele) WBPaper00031480; (allele) WBPaper00036474; (RNAi) WBPaper00026643; 2 more
- akt-2: (allele) WBPaper00036474; (RNAi) WBPaper00031617
- alh-4: (RNAi) WBPaper00026715
- amt-2 (Putative ammonium transporter 2): (RNAi) WBPaper00030830
- ant-1.1 (ADP/ATP translocase): (RNAi) WBPaper00030830
- ant-1.4: (RNAi) WBPaper00057247
- aph-2: (RNAi) WBPaper00041716
- apr-1: (RNAi) WBPaper00041716
- aps-1: (RNAi) WBPaper00041716
- arr-1: (allele) WBPaper00041568
- asb-1: (RNAi) WBPaper00041716
- asb-2 (ATP synthase F(0) complex subunit B2, mitochondrial): (RNAi) WBPaper00026715
- asg-2: (RNAi) WBPaper00026643
- ash-2: (RNAi) WBPaper00040327
- asm-3: (RNAi) WBPaper00030830; (RNAi) WBPaper00040327
- atgl-1: (RNAi) WBPaper00058996
- athp-2: (RNAi) WBPaper00045267
- atl-1: (allele) WBPaper00042063
- atp-1: (RNAi) WBPaper00029254
- atp-2: (RNAi) WBPaper00029254; (RNAi) WBPaper00045829; (RNAi) WBPaper00040446; 1 more
- atp-3: (RNAi) WBPaper00026715; (RNAi) WBPaper00029254; (RNAi) WBPaper00041842; 1 more
- atp-4: (RNAi) WBPaper00026715
- atp-5: (RNAi) WBPaper00026715
- B0041.9: (RNAi) WBPaper00029008
- B0250.5: (RNAi) WBPaper00040446
- B0261.5: (RNAi) WBPaper00029008
- B0261.6: (RNAi) WBPaper00029008
- B0280.9: (RNAi) WBPaper00041716
- B0412.6 (ncRNA): (RNAi) WBPaper00041716
- B0412.7: (RNAi) WBPaper00041716
- B0511.6: (RNAi) WBPaper00029254
- B0546.3: (RNAi) WBPaper00030830
- bcat-1: (RNAi) WBPaper00048923
- bec-1: (RNAi) WBPaper00053058; (RNAi) WBPaper00056519
- bug-1: (RNAi) WBPaper00041716
- C03H5.10: (RNAi) WBPaper00029008
- C03H5.3: (RNAi) WBPaper00035211
- C06A6.9: (allele) WBPaper00058749
- C08A9.3: (RNAi) WBPaper00005896
- C09B7.2: (RNAi) WBPaper00026643
- C16C10.1: (RNAi) WBPaper00041716
- C26B2.2: (RNAi) WBPaper00026643
- C27B7.7: (RNAi) WBPaper00026643
- C33F10.12: (RNAi) WBPaper00026643
- C35A11.3: (RNAi) WBPaper00026643
- C36H8.1: (RNAi) WBPaper00026643
- C38D4.10: (RNAi) WBPaper00040560
- C42C1.3: (RNAi) WBPaper00030830
- C46G7.2: (RNAi) WBPaper00030830
- C47D12.2: (RNAi) WBPaper00041716
- C47E12.2: (RNAi) WBPaper00030830
- C50D2.2: (RNAi) WBPaper00046172
- C55A6.7: (allele) WBPaper00059839
- cat-2: (RNAi) WBPaper00058720
- cchl-1: (RNAi) WBPaper00026715
- ccm-3: (RNAi) WBPaper00041716
- cct-1: (RNAi) WBPaper00040446
- cct-2: (RNAi) WBPaper00029254
- cct-4: (RNAi) WBPaper00029254
- cct-6: (RNAi) WBPaper00029254
- cct-8: (RNAi) WBPaper00040446
- cdh-12: (RNAi) WBPaper00026643
- cdk-1: (RNAi) WBPaper00041716
- cec-3: (RNAi) WBPaper00026643
- ced-3 (Cell death protein 3 subunit p17): (RNAi) WBPaper00029254
- ced-9: (allele) WBPaper00050381
- ceh-18: (RNAi) WBPaper00026643
- ceh-22: (RNAi) WBPaper00059477
- cep-1: (allele) WBPaper00033127; (allele) WBPaper00053317; (RNAi) WBPaper00031034
- ces-2: (RNAi) WBPaper00059477
- cfim-1 (Cleavage and polyadenylation specificity factor subunit 5): (RNAi) WBPaper00041716
- cgt-2: (RNAi) WBPaper00046057
- cha-1: (allele) WBPaper00041267
- chn-1: (RNAi) WBPaper00041716
- cki-1: (RNAi) WBPaper00041716
- clec-186: (RNAi) WBPaper00026643
- clec-227: (RNAi) WBPaper00026643
- clk-1: (allele) WBPaper00029007; (allele) WBPaper00036073
- clk-10: (allele) WBPaper00036073
- clk-3: (allele) WBPaper00036073
- clk-4: (allele) WBPaper00036073
- clk-5: (allele) WBPaper00036073
- clk-6: (allele) WBPaper00036073
- clk-7: (allele) WBPaper00036073
- clk-9: (allele) WBPaper00036073
- cnc-2: (RNAi) WBPaper00046170
- cnk-1: (RNAi) WBPaper00041716
- cnt-1: (RNAi) WBPaper00041716
- col-92: (RNAi) WBPaper00026643
- col-93: (RNAi) WBPaper00026643
- col-94: (RNAi) WBPaper00026643
- cox-4: (RNAi) WBPaper00026643
- cox-5A: (RNAi) WBPaper00026715
- cox-5B: (RNAi) WBPaper00026715; (RNAi) WBPaper00026643; (RNAi) WBPaper00031617; 6 more
- cox-6A: (RNAi) WBPaper00030830
- cox-6B: (RNAi) WBPaper00030830
- cox-6C: (RNAi) WBPaper00030830
- cox-7C: (RNAi) WBPaper00026643; (RNAi) WBPaper00029254
- cpn-3: (RNAi) WBPaper00040446
- cpna-3: (RNAi) WBPaper00026643
- crh-1: (RNAi) WBPaper00059970
- crn-5: (RNAi) WBPaper00029254
- csn-5: (RNAi) WBPaper00041716
- csp-2: (RNAi) WBPaper00048923
- cul-5 (Cullin-5): (RNAi) WBPaper00029221
- cul-6: (RNAi) WBPaper00029221
- cup-4: (allele) WBPaper00065617
- cutl-28: (RNAi) WBPaper00030830
- cwp-4: (RNAi) WBPaper00026643
- cyb-2.1: (RNAi) WBPaper00048923
- cyc-1: (RNAi) WBPaper00026715; (RNAi) WBPaper00031617; (RNAi) WBPaper00040327; 1 more
- cyc-2.1 (Cytochrome c 2.1): (RNAi) WBPaper00030830
- cyd-1 (G1/S-specific cyclin-D): (RNAi) WBPaper00041716
- cyn-7: (RNAi) WBPaper00041716
- cyp-33E2: (RNAi) WBPaper00030830
- D1054.8: (RNAi) WBPaper00026643
- daf-11 (Receptor-type guanylate cyclase daf-11;guanylate cyclase): (allele) WBPaper00033456
- daf-15: (RNAi) WBPaper00036246
- daf-16: (RNAi) WBPaper00027682; (RNAi) WBPaper00033115; (RNAi) WBPaper00040988
- daf-2: (allele) WBPaper00001837; (allele) WBPaper00002149; (allele) WBPaper00029007; 26 more
- daf-28: (RNAi) WBPaper00036470
- daf-3: (allele) WBPaper00038374
- daf-9: (allele) WBPaper00005086
- dars-1: (RNAi) WBPaper00041716
- ddl-1: (allele) WBPaper00040689; (RNAi) WBPaper00026715; (RNAi) WBPaper00040689
- ddl-2: (RNAi) WBPaper00026715; (RNAi) WBPaper00040689
- ddl-3 (TPR_REGION domain-containing protein): (RNAi) WBPaper00026715
- ddo-3: (allele) WBPaper00040844
- dgk-5 (Diacylglycerol kinase;Putative diacylglycerol kinase K06A1.6): (allele) WBPaper00045327
- div-1: (RNAi) WBPaper00041716
- dlat-1: (RNAi) WBPaper00040446
- dld-1: (RNAi) WBPaper00030830; (RNAi) WBPaper00041750
- dlst-1: (RNAi) WBPaper00045028
- dnj-12: (RNAi) WBPaper00006377
- dnj-19: (RNAi) WBPaper00006377
- dod-23: (RNAi) WBPaper00040327
- dpl-1 (Transcription factor dpl-1): (RNAi) WBPaper00041716
- dpr-1: (RNAi) WBPaper00044281
- dpt-1 (Dipeptidyl peptidase 3): (allele) WBPaper00032884
- dpy-22 (Mediator of RNA polymerase II transcription subunit 12): (RNAi) WBPaper00041716
- drl-1: (RNAi) WBPaper00045036
- drp-1 (Dynamin-1-like protein drp-1): (RNAi) WBPaper00038293
- drr-1: (RNAi) WBPaper00026715; (RNAi) WBPaper00026643
- drr-2: (RNAi) WBPaper00026715; (RNAi) WBPaper00036246
- dsh-2: (RNAi) WBPaper00041716
- dylt-1 (DYnein Light chain (Tctex type)): (RNAi) WBPaper00041716
- eak-7: (allele) WBPaper00036472
- eat-2: (allele) WBPaper00003257; (allele) WBPaper00029007; (allele) WBPaper00036246; 1 more
- eat-3: (RNAi) WBPaper00035277; (RNAi) WBPaper00059531
- eat-4: (RNAi) WBPaper00058720
- edc-3: (allele) WBPaper00055343
- eef-1A.1: (RNAi) WBPaper00040446
- eef-1A.2: (RNAi) WBPaper00039783
- eef-1B.1 (putative elongation factor 1-beta/1-delta 1): (RNAi) WBPaper00039783
- eef-2: (RNAi) WBPaper00039783; (RNAi) WBPaper00040446
- egl-15: (RNAi) WBPaper00041716
- egl-18 (Putative transcription factor egl-18): (RNAi) WBPaper00032062
- egl-27: (RNAi) WBPaper00032062
- egl-3: (RNAi) WBPaper00026643; (RNAi) WBPaper00058720
- egl-30: (RNAi) WBPaper00036653
- egl-45: (RNAi) WBPaper00029254
- egl-8: (RNAi) WBPaper00036653
- egl-9: (allele) WBPaper00035580; (RNAi) WBPaper00033115
- eif-1: (RNAi) WBPaper00029254; (RNAi) WBPaper00036765
- eif-1.A: (RNAi) WBPaper00036765
- eif-2Bdelta: (RNAi) WBPaper00032136
- eif-2beta (Eukaryotic translation initiation factor 2 subunit 2): (RNAi) WBPaper00029008
- eif-3.B: (RNAi) WBPaper00029254
- eif-3.D: (RNAi) WBPaper00041716
- eif-3.E: (RNAi) WBPaper00041716
- eif-3.F: (RNAi) WBPaper00029254
- eif-3.K: (allele) WBPaper00050195
- eif-3.L: (allele) WBPaper00050195
- elo-2: (RNAi) WBPaper00031804
- elt-3: (RNAi) WBPaper00032062; (RNAi) WBPaper00044281
- elt-6: (RNAi) WBPaper00032062; (RNAi) WBPaper00030830
- emb-27: (RNAi) WBPaper00041716
- endu-2: (RNAi) WBPaper00059294
- enol-1: (RNAi) WBPaper00029254
- ent-5: (RNAi) WBPaper00035211
- enu-3.1: (RNAi) WBPaper00026643
- enu-3.2 (ENhancer of Uncoordination): (RNAi) WBPaper00026643
- enu-3.3: (RNAi) WBPaper00026643
- enu-3.5: (RNAi) WBPaper00026643
- enu-3.6: (RNAi) WBPaper00026643
- eor-2: (RNAi) WBPaper00041716
- epc-1 (Enhancer of polycomb-like protein): (RNAi) WBPaper00030830
- erm-1: (RNAi) WBPaper00029254
- ero-1: (RNAi) WBPaper00029254
- erp-44.3: (RNAi) WBPaper00048923
- evl-20: (RNAi) WBPaper00041716
- F01G4.6: (RNAi) WBPaper00040446
- F02D10.6: (RNAi) WBPaper00041716
- F08B1.8: (RNAi) WBPaper00041045
- F09F7.5 (CRIB domain-containing protein): (RNAi) WBPaper00026643
- F13A7.1: (RNAi) WBPaper00048923
- F13B6.1: (RNAi) WBPaper00030830
- F13G3.10: (RNAi) WBPaper00033003
- F19B6.1: (RNAi) WBPaper00029254
- F21D5.5: (RNAi) WBPaper00030830
- F21D5.6: (RNAi) WBPaper00030830
- F23F1.6: (RNAi) WBPaper00046172
- F26A3.4: (RNAi) WBPaper00029254
- F26E4.14: (RNAi) WBPaper00026715; (RNAi) WBPaper00026643; (RNAi) WBPaper00031617; 5 more
- F28D1.13: (RNAi) WBPaper00030830; (RNAi) WBPaper00040446
- F32H2.7: (RNAi) WBPaper00048923
- F35D2.3: (RNAi) WBPaper00026643
- F40F8.11: (RNAi) WBPaper00026643
- F41H10.5 (TLC domain-containing protein): (RNAi) WBPaper00061238
- F42A6.1: (RNAi) WBPaper00030830
- F44G4.5: (allele) WBPaper00041295
- F48E8.3 (fumarate reductase (NADH)): (RNAi) WBPaper00037066
- F49C12.9: (RNAi) WBPaper00030830
- F49F1.12 (uncharacterized protein): (RNAi) WBPaper00026643
- F53F4.11: (RNAi) WBPaper00029254
- F53G12.12: (RNAi) WBPaper00040446
- F53H1.3: (RNAi) WBPaper00035211
- F54D5.5: (RNAi) WBPaper00041716
- F54E7.10: (RNAi) WBPaper00041716
- F54E7.11: (RNAi) WBPaper00041716
- F55B11.5: (RNAi) WBPaper00026643
- F56D5.5: (RNAi) WBPaper00030830
- F57B9.3: (RNAi) WBPaper00029254
- fahd-1: (allele) WBPaper00048422; (RNAi) WBPaper00048422
- fat-2: (RNAi) WBPaper00041315
- fat-3: (RNAi) WBPaper00031804
- fat-4 (Delta(5) fatty acid desaturase fat-4): (RNAi) WBPaper00031804
- fbxb-22: (RNAi) WBPaper00026643
- fdgt-1: (RNAi) WBPaper00044140
- fib-1 (rRNA 2'-O-methyltransferase fibrillarin): (RNAi) WBPaper00064632
- fkb-6: (RNAi) WBPaper00041716
- fkh-7: (RNAi) WBPaper00048923
- flcn-1 (Folliculin;Folliculin DENN domain-containing protein;UDENN FLCN/SMCR8-type domain-containing protein): (allele) WBPaper00042236; (RNAi) WBPaper00042236
- flr-1: (RNAi) WBPaper00056338
- flr-4: (RNAi) WBPaper00055060
- frh-1: (RNAi) WBPaper00041842; (RNAi) WBPaper00033127; (RNAi) WBPaper00029298
- ftn-1: (RNAi) WBPaper00042178
- ftt-2: (RNAi) WBPaper00027682; (RNAi) WBPaper00028791
- fzy-1: (RNAi) WBPaper00031307
- gar-3 (Muscarinic acetylcholine receptor gar-3): (allele) WBPaper00041267
- gcy-29: (RNAi) WBPaper00026643
- gdh-1: (RNAi) WBPaper00040446
- gei-15: (RNAi) WBPaper00029254
- gex-5: (RNAi) WBPaper00041716
- gid-1: (RNAi) WBPaper00026643
- gid-7: (RNAi) WBPaper00026643
- gla-3: (RNAi) WBPaper00041716
- glb-4 (GLOBIN domain-containing protein): (RNAi) WBPaper00041716
- glc-4: (allele) WBPaper00041267
- glct-6: (RNAi) WBPaper00030830
- gldi-9: (RNAi) WBPaper00030830
- glp-1: (allele) WBPaper00032232; (allele) WBPaper00046170; (RNAi) WBPaper00029254; 1 more
- gon-1: (allele) WBPaper00048391
- gop-2 (GPN-loop GTPase 1): (RNAi) WBPaper00041716
- gop-3: (RNAi) WBPaper00041716
- gpd-2: (RNAi) WBPaper00041716
- gpd-3: (RNAi) WBPaper00041716
- gpi-1: (RNAi) WBPaper00026715
- grl-19: (RNAi) WBPaper00030830
- gro-1 (C2H2-type domain-containing protein): (allele) WB:WBVar00144808
- gsy-1: (RNAi) WBPaper00051388
- gtf-2H1: (RNAi) WBPaper00041716
- gut-2 (U6 snRNA-associated Sm-like protein LSm2): (RNAi) WBPaper00041716
- H04D03.6: (RNAi) WBPaper00040560
- H06H21.8 (CHK kinase-like domain-containing protein): (RNAi) WBPaper00026643
- hach-1: (RNAi) WBPaper00040446; (RNAi) WBPaper00041716
- hcf-1: (allele) WBPaper00032232
- hda-6: (RNAi) WBPaper00061238
- hif-1: (allele) WBPaper00035580; (RNAi) WBPaper00033148
- his-13 (Histone H3): (RNAi) WBPaper00041716
- his-25: (RNAi) WBPaper00041716
- his-3: (RNAi) WBPaper00053402
- his-37: (RNAi) WBPaper00040446
- his-42: (RNAi) WBPaper00041716
- his-7: (RNAi) WBPaper00053402
- his-9: (RNAi) WBPaper00041716
- hlh-11: (RNAi) WBPaper00059477
- hlh-15 (Helix-loop-helix protein 15): (RNAi) WBPaper00059477
- hlh-2: (RNAi) WBPaper00059477
- hlh-25: (allele) WBPaper00048624
- hlh-6: (RNAi) WBPaper00027683
- hmg-4: (RNAi) WBPaper00041716
- hpd-1: (RNAi) WBPaper00005813; (RNAi) WBPaper00041315
- hpl-2: (allele) WBPaper00040560; (RNAi) WBPaper00040560
- hpo-19: (RNAi) WBPaper00041716
- hrpa-1: (RNAi) WBPaper00029254
- hrpk-1: (RNAi) WBPaper00041716
- hsb-1: (allele) WBPaper00036472; (allele) WBPaper00040689
- hsp-110: (RNAi) WBPaper00041716
- hsp-6: (allele) WBPaper00056290
- hsp-90: (RNAi) WBPaper00056545
- htas-1: (allele) WBPaper00031230
- htp-3: (RNAi) WBPaper00029254
- iars-1: (RNAi) WBPaper00041716
- icd-2: (RNAi) WBPaper00029254
- icl-1: (RNAi) WBPaper00041315
- idh-1: (RNAi) WBPaper00026643
- idha-1: (RNAi) WBPaper00026643
- ifa-3: (RNAi) WBPaper00048923
- ifb-1: (RNAi) WBPaper00048923
- ifb-2: (RNAi) WBPaper00048923
- ifc-2: (RNAi) WBPaper00048923
- ifd-1 (Intermediate filament protein ifd-1): (RNAi) WBPaper00048923
- ife-2: (allele) WBPaper00029008; (RNAi) WBPaper00036765
- iff-1 (Eukaryotic translation initiation factor 5A;Eukaryotic translation initiation factor 5A-1;Translation elongation factor IF5A C-terminal domain-containing protein): (RNAi) WBPaper00026643
- ifg-1: (allele) WBPaper00039835; (RNAi) WBPaper00029254; (RNAi) WBPaper00029007; 5 more
- ifp-1: (RNAi) WBPaper00048923
- impt-1: (allele) WBPaper00050240; (RNAi) WBPaper00050240
- inf-1: (RNAi) WBPaper00029254; (RNAi) WBPaper00040446
- ins-18: (RNAi) WBPaper00004209
- ins-35: (allele) WBPaper00041267
- ins-39: (RNAi) WBPaper00036470
- ins-7: (allele) WBPaper00031230; (RNAi) WBPaper00031230; (RNAi) WBPaper00035479
- ints-6: (RNAi) WBPaper00029254
- inx-14: (RNAi) WBPaper00026643
- inx-8: (RNAi) WBPaper00030830
- inx-9: (RNAi) WBPaper00029254; (RNAi) WBPaper00030830
- ipgm-1: (RNAi) WBPaper00026643
- irg-6: (RNAi) WBPaper00026643
- isp-1: (allele) WBPaper00035965; (RNAi) WBPaper00041842; (RNAi) WBPaper00049830
- jhdm-1: (allele) WBPaper00058938; (RNAi) WBPaper00040568
- jmjd-2: (RNAi) WBPaper00040568
- K01F9.6: (allele) WBPaper00054795
- K01G5.13: (allele) WBPaper00040560
- K07H8.5: (RNAi) WBPaper00030830
- K07H8.8: (RNAi) WBPaper00030830
- K10B4.3: (RNAi) WBPaper00026643
- K11D9.5: (RNAi) WBPaper00040446
- K12H4.5: (RNAi) WBPaper00030830
- kars-1: (RNAi) WBPaper00041716
- kgb-1: (RNAi) WBPaper00041045
- kin-2: (RNAi) WBPaper00058996
- kin-29: (allele) WBPaper00060059
- laat-1: (RNAi) WBPaper00026643
- lam-2 (Laminin-like protein lam-2): (RNAi) WBPaper00041716
- lbp-6: (RNAi) WBPaper00035211
- let-23: (RNAi) WBPaper00041716
- let-363: (RNAi) WBPaper00006252; (RNAi) WBPaper00029007; (RNAi) WBPaper00029008; 3 more
- let-630: (RNAi) WBPaper00045028
- let-767: (RNAi) WBPaper00061889
- letm-1: (RNAi) WBPaper00045028
- lgg-1 (Protein lgg-1): (RNAi) WBPaper00048923; (RNAi) WBPaper00056519
- lias-1: (RNAi) WBPaper00041716
- lin-14: (allele) WBPaper00050052; (RNAi) WBPaper00050052
- lin-32: (RNAi) WBPaper00059477
- lin-40: (RNAi) WBPaper00032062
- lin-5: (RNAi) WBPaper00041716
- linc-161: (RNAi) WBPaper00040988
- lip-1: (RNAi) WBPaper00036470
- lonp-1: (RNAi) WBPaper00040446
- lpd-9: (RNAi) WBPaper00045028
- lsd-1: (RNAi) WBPaper00031132
- lsm-4: (RNAi) WBPaper00041716
- madd-2: (RNAi) WBPaper00026643
- mak-2: (RNAi) WBPaper00033003
- malt-1: (allele) WB:WBVar02159404; (allele) WB:WBVar02159405
